regulation of Wnt signaling pathway (GO:0030111)
Caenorhabditis elegans, WormEnrichr library GO Biological Process AutoRIF Predicted zscore

Set type: genes predicted for the term from their co-expression with genes already linked to it

Genes (200):
ttbk-7, ncam-1, R04E5.8, dpy-22, F58H1.5, R148.5, let-526, dlg-1, chts-1, plx-2, ham-2, F47G4.4, vab-23, nra-3, grdn-1, chd-7, dip-2, dsh-1, nlr-1, pqn-80, Y49A10A.2, hmp-1, fbxc-51, rho-1, ttyh-1,
cwn-2, lrch-1, vab-3, toca-1, M03D4.4, egl-46, W04A8.4, F09C8.2, dgn-1, C52B9.8, tcl-2, ced-11, epc-1, F13C5.2, unc-84, F59C12.3, zag-1, daf-1, scd-1, cey-1, Y71A12B.18, baz-2, ptp-3, F11D5.1, K04B12.2,
B0286.1, lron-11, irx-1, dpy-21, let-19, W06H8.6, let-418, nsy-4, apl-1, rhgf-2, ifa-3, daf-19, tol-1, ncx-3, chd-3, afd-1, lin-17, pxd-1, pros-1, bet-1, dpy-27, atf-6, gei-4, F57G12.1, mnp-1,
T02E9.5, ceh-27, mbk-2, lgl-1, mel-11, cnt-2, cfz-2, eya-1, C33D9.6, ags-3, wnk-1, F26F12.3, F53B3.5, madd-2, F14B4.1, K09F5.6, mig-2, ddr-2, mig-10, sor-1, ceh-6, egl-30, cam-1, ttx-1, cbp-1,
pbrm-1, pqn-41, somi-1, dyf-7, hbl-1, elt-6, epn-1, Y119C1B.10, F33G12.6, F20C5.6, K10C3.4, jmjd-3.1, col-121, let-607, coh-1, syd-2, mig-38, pat-9, faxc-1, miz-1, exc-4, sax-3, sup-37, F57A8.1, flcn-1,
tsp-17, ZK287.1, osg-1, alg-1, mec-8, C06B8.7, egl-27, lin-66, ceh-20, W03G11.4, sdn-1, crb-1, pha-4, arrd-4, ceh-58, apb-1, F52G3.1, ftt-2, igcm-3, mig-15, spat-3, din-1, magu-2, fox-1, R03H10.2,
goa-1, T26C12.3, atf-2, F33E2.5, aqp-2, C05D9.7, bet-2, cdh-9, T28F4.1, agr-1, cst-1, C05A9.2, casc-3, tlp-1, efn-4, F35D2.3, syd-9, C34F6.9, K01A2.3, smp-1, C06A6.2, prkl-1, zig-10, cec-1, tbx-2,
gogo-1, unc-62, hmr-1, spc-1, skr-21, bed-2, C16H3.3, ldb-1, C17H11.6, nsy-1, gldi-4, set-19, T09B4.5, R02D5.1, pptr-1, C05E11.3, nab-1, zfp-1, mab-20, hpk-1, syg-2, kal-1, unc-6, ebax-1, F46H5.4
